# GO0090303 positive regulation of wound healing

Organism: Homo sapiens
Source: miEAA, miRWalk GO mature

microRNAs (21):
hsa-miR-1-3p, hsa-miR-100-5p, hsa-miR-10a-5p, hsa-miR-10b-5p, hsa-miR-124-3p, hsa-miR-125a-3p, hsa-miR-132-3p, hsa-miR-192-5p, hsa-miR-193b-3p, hsa-miR-194-5p, hsa-miR-205-5p, hsa-miR-21-5p, hsa-miR-215-5p, hsa-miR-26b-5p, hsa-miR-31-5p, hsa-miR-335-5p, hsa-miR-342-3p, hsa-miR-877-3p, hsa-miR-9-5p, hsa-miR-96-5p, hsa-miR-98-5p
